Organism: Homo sapiens
Source: Harmonizome dataset CCLE Cell Line Gene Expression Profiles
Set type: cell line
Association: gene-cell line associations by differential expression of gene across cell lines
Measurement: gene expression by microarray

High expression (225):
RIC8A, PSMD13, DYNC2H1, DCUN1D5, BIRC2, CFAP300, IFNA10, CEP126, NUP98, IFNA16, YAP1, CCDC38, CLTC, DTYMK, RRM1, CKAP2L, NAP1L4, LHB, LETM2, HPS3, PSMD2, PTDSS2, TRDMT1, CSKMT, TTC23,
TMEM123, TOLLIP, NME7, ADAMTS6, HSD11B1, GPAM, TSSC4, FXR2, KIF4A, CEP89, BIRC3, ABCE1, CNTROB, EGFLAM, NRG1, PRR11, SIRT3, PHRF1, PRPF8, NCBP3, RPA1, PWP1, CREB3L1, MYO7B, PGR,
CNTN5, TUBA1C, AOX1, ZWINT, STIP1, RPP30, NCAPH, CA3, DTWD1, RNH1, STPG1, TTC27, PSMB6, GATB, CHID1, FOXJ2, THOP1, ATAD2, BET1L, NAA15, PTBP2, PTRH2, GTSE1, ABCC9, TDRG1,
LMNB2, TAFA2, DHX40, LACTB, PPIF, DRAP1, GDNF, TNFRSF9, FBLN7, TRIM58, COMMD9, PRIMPOL, ARHGAP11A, FAABTP, KCTD11, TRIM44, EXOSC3, TSR1, ASB1, FDCSP, C8orf76, FZR1, ATL3, MOB2, PTGFR,
LCOR, PDGFC, ANKLE2, PSMC3, ARF1, IHO1, AGTR1, SRR, RELA, B4GALT2, SBSN, ADGRL4, PAFAH1B1, AP2A2, TACC1, PPID, CHMP6, GYG1, TUBB6, TRIM37, CHIC2, CHST1, C11orf68, CDC20, GPR4,
CENPO, DIO2, CLTC-IT1, C1QTNF1, LOC100132891, ENO1, CD68, ACTR3C, CDH18, WASHC5, WDFY1, TRIML2, ASAP1, EIF4G2, MYBL1, HRAS, MEOX1, PCDHB13, C10orf88, PSMD9, NEK1, FAM91A1, EXOSC9, KAT5, ZNF597,
RTL3, SNAP47, TRMU, PGBD1, FOXL2, DEPDC1, PDHX, IQGAP3, MRPL23, PRKAA1, PCNX4, MRTO4, LSM1, RPS6KA4, TIMM21, ASH2L, TTL, LY6K, ASAP1-IT1, NRIP3, TCP11L1, MICAL2, CENPS, ATP2B1, EVI2A,
LMO4, HS3ST3A1, TUBA1B, MIR210HG, NSD3, ZIC1, RABEP1, GPR176, EPB41L3, MAPK12, DERL1, FOSL1, NPFFR2, BNC1, RACGAP1, TRIM68, CXCL1, TMEM107, CCNA2, STEAP1B, UTP25, LOC285889, CCHCR1, FOSL2, ARHGAP10,
CA5BP1, CEP135, MAP7D1, VIRMA, SERPINB7, KIFBP, SKA3, RAD51B, DPYD, STK25, HSP90AB1, CXCL3, SAP30, TLK2, FOLR3, M6PR, MRPS28, BNIP3, PLK4, ROBO4, NTAQ1, ZMYM1, MKI67, AJUBA, TMEM50A

Low expression (303):
DERA, TMEM205, ATP9B, PRAMEF11, CCDC40, CD6, ABR, PALM, LIPE, ZNF77, CREG1, PTGDR, BCR, ZSWIM1, AMER3, PPP1R1B, IGHV3-9, OR1J4, CXCR6, MED19, NTSR2, SLC25A34, UBOX5, TMEM266, PRKAR1B,
CCKAR, LRRC18, UBE2QL1, KLHL1, TYMSOS, ARF2P, KCP, MLYCD, ASMTL, DHRS12, CHD5, SYNDIG1L, EBP, SH3YL1, SUMF2, ATP13A4, FCRL5, MAP3K9, ATP6V0E2, CAAP1, TRAPPC6A, DHRSX, MAP4K1, SPATA2L, ZNF396,
ZNF280A, CASTOR3P, GGTA1P, CLCA4, C4BPA, KCNN1, FAM174C, PPEF1, TM7SF3, EMC10, NBR2, NFAM1, ISOC2, SMCO1, SPP2, SAXO5, CKMT2, NUDT14, KRABD2, LOC100507468, MIEN1, RAB3A, LRRC10B, CHD6, AGK,
DNAJC27-AS1, ASTN1, MAN2A2, CD8B, CDKN1B, ANTKMT, CACNA1F, KCNQ1, NDUFA2, JAKMIP3, NPY6RP, CPT1A, MYLK2, SMPD3, LAMTOR4, ETFB, FLT3, DOLPP1, LINC01590, LOC100506368, MTHFR, SRL, MYOG, HYKK, OSCAR,
SCN5A, VRK3, CCL7, GPBP1, GAL3ST4, INSL4, CHRNB4, PANX2, SCN4A, FOXRED2, BPIFA3, PEBP4, FAM3B, CACNG7, COMP, SPEF2, SLC25A42, ZNF558, DHRS11, LRRN2, OSBP2, CCDC120, JOSD2, TYROBP, AEBP1,
EPHB1, PPM1N, TRAV40, ZNF473, IQSEC1, ALDH5A1, LYPD3, NDUFA3, LOC284648, CST13P, PIANP, TMEM63C, ATF7IP2, NRG2, CYP2R1, APOBEC1, NDRG4, TPH2, IL17RE, SCGB3A1, CLP1, JCHAIN, GHRL, TSPYL2, SLC4A11,
PDIA2, SULT2B1, ZNF469, PGAP3, SLC22A7, RXRG, CHRNA5, LYL1, IL17C, CD99P1, MRPS35, DCST1, CCL23, ZNF766, NPBWR1, LINC00161, PDE4A, MLIP, CHCHD10, DKK4, TMX2, UPK1A, GARNL3, LOC100507384, SERPINA2,
THAP7-AS1, SLC46A1, GAMT, IL38, SEL1L3, SPTBN4, RUBCN, PDCD6, PIMREG, C1orf105, LOC100507054, TOB1, DACT3, LKAAEAR1, MYLIP, OR10H1, NRL, CPPED1, ZSWIM5, RASD1, IPO8, CRMA, LOC100507670, LINC00574, TMEM129,
PSORS1C2, ZNF555, UNC79, CCT6B, ETFRF1, CLDN10, LOC284865, KCNG2, HLA-DOA, TMEM135, OSBPL2, PRDM14, TTC13, CLEC14A, OVGP1, RALGPS1, HECW1, DZANK1, GLUL, CLIC6, PC, FCGBP, RAB3D, GLCCI1, HBD,
LINC02210, KCNB1, LOC221122, CYP2C18, BAG2, XPA, UTP3, LOC400794, CHRND, BBLN, HINT2, STXBP2, ALKBH7, NAPSA, RND1, KRT27, ANKRD34A, NR0B1, LRFN1, MRPS33, AQP8, NPPA, PLCD1, BCAN, CCDC159,
HSD11B1L, LOC440173, NYNRIN, SLC27A5, PTPN3, MRPL36, SLC2A8, F11R, AQP1, NR0B2, ST8SIA5, FBXL8, MKRN7P, COL23A1, HAAO, LINC02860, H1-6, C1orf94, CPLX2, LYG2, IRS2, GRIK5, EDAR, SLC12A5, RIMS3,
PXMP4, ZDHHC5, SLC39A11, PNPO, CYSRT1, PTPRCAP, FAM217B, DDC, LOC284379, EAF2, FMO2, FAM117A, MARCHF2, CCDC198, CYP2A7, STK38L, SRRM3, HOMEZ, CTSF, FAM8A1, ABCA2, NMRAL1, KRT72, FMR1NB, PICK1,
GMIP, SLC7A2, MYCT1

Set: LMSU
A immortal human stomach-derived cell line cell that has the characteristics: Human cell line derived from lymph node metastasis of gastric cancer. (Cell Line Ontology, CLO_0050800)
